Organism: Mus musculus
Source: Mouse Genome Informatics, Mammalian Phenotype annotations of single-gene genotypes

Genes whose perturbation gives this phenotype (3):
- Adcy1 (adenylate cyclase 1): Adcy1<brl>/Adcy1<brl> PMID:8596955; Adcy1<tm1.1Ito>/Adcy1<tm1.1Ito> PMID:18524897
- Lef1 (lymphoid enhancer binding factor 1): Lef1<tm1Rug>/Lef1<tm1Rug> PMID:7958926
- Nr2f1 (nuclear receptor subfamily 2, group F, member 1): Nr2f1<tm1Mjts>/Nr2f1<tm1Mjts> PMID:10624948

Phenotype: absent barrels in primary somatosensory cortex
missing pattern of the discrete functional units of the somatosensory cortex that processes tactile information derived from the vibrissae
Identifier: MP:0000862
Synonyms: absence of barrels in primary somatosensory cortex
Parent terms: is a abnormal barrel cortex morphology
